GO term: cysteine-type carboxypeptidase activity
Species: Dictyostelium discoideum
Database: Gene Ontology annotations
Description: Catalysis of the hydrolysis of a single C-terminal amino acid residue from a polypeptide chain by a mechanism in which the sulfhydryl group of a cysteine residue at the active center acts as a nucleophile.
Identifier: GO:0016807
Parent terms: is a carboxypeptidase activity; is a cysteine-type exopeptidase activity
Aspect: molecular function
Evidence codes: IBA biological aspect of ancestor; IEA electronic annotation

Genes annotated directly (4):
- fam63A (DUF544 family protein): enables, IBA
- DDB_G0280187 (cathepsin Z-like protein): enables, IEA
- fam63B (DUF544 family protein): enables, IBA
- ctsZ (cathepsin Z precursor): enables, IEA
